Relations of Homo sapiens TRIM67 in curated interaction databases, through Pathway Commons (part 2 of 6)

TRIM67 interacts with CPSF2 (BioGRID) [PMID 36215168]; CPSF3 (BioGRID) [PMID 36215168]; CPSF6 (BioGRID) [PMID 36215168]; CPSF7 (BioGRID) [PMID 36215168]; CPT1A (BioGRID) [PMID 36215168]; CPT1C (BioGRID) [PMID 36215168]; CPT2 (BioGRID) [PMID 36215168]; CPVL (BioGRID) [PMID 36215168]; CRABP2 (BioGRID) [PMID 36215168]; CRAT (BioGRID) [PMID 36215168]; CRB2 (BioGRID) [PMID 36215168]; CRELD2 (BioGRID) [PMID 36215168]; CRIP2 (BioGRID) [PMID 36215168]; CRK (BioGRID) [PMID 36215168]; CRKL (BioGRID) [PMID 36215168]; CRLF3 (BioGRID) [PMID 36215168]; CRMP1 (BioGRID) [PMID 36215168]; CRNKL1 (BioGRID) [PMID 36215168]; CRTAP (BioGRID) [PMID 36215168]; CRYAB (BioGRID) [PMID 36215168]; CRYL1 (BioGRID) [PMID 36215168]; CRYZ (BioGRID) [PMID 36215168]; CRYZL1 (BioGRID) [PMID 36215168]; CS (BioGRID) [PMID 36215168]; CSDE1 (BioGRID) [PMID 36215168].
TRIM67 interacts with CSE1L (BioGRID) [PMID 36215168]; CSK (BioGRID) [PMID 36215168]; CSNK1A1 (BioGRID) [PMID 36215168]; CSNK1A1L (BioGRID) [PMID 36215168]; CSNK1D (BioGRID) [PMID 36215168]; CSNK1E (BioGRID) [PMID 36215168]; CSNK1G3 (BioGRID) [PMID 36215168]; CSNK2A1 (BioGRID) [PMID 36215168]; CSNK2A2 (BioGRID) [PMID 36215168]; CSNK2A3 (BioGRID) [PMID 36215168]; CSNK2B (BioGRID) [PMID 36215168]; CSPG4 (BioGRID) [PMID 36215168]; CSRP1 (BioGRID) [PMID 36215168]; CSRP2 (BioGRID) [PMID 36215168]; CST3 (BioGRID) [PMID 36215168]; CSTB (BioGRID) [PMID 36215168]; CSTF1 (BioGRID) [PMID 36215168]; CSTF2 (BioGRID) [PMID 36215168]; CSTF2T (BioGRID) [PMID 36215168]; CSTF3 (BioGRID) [PMID 36215168]; CTBP1 (BioGRID) [PMID 36215168]; CTBP2 (BioGRID) [PMID 36215168]; CTCF (BioGRID) [PMID 36215168]; CTDP1 (BioGRID) [PMID 36215168]; CTH (BioGRID) [PMID 36215168].
TRIM67 interacts with CTIF (BioGRID) [PMID 36215168]; CTNNA1 (BioGRID) [PMID 36215168]; CTNNA2 (BioGRID) [PMID 36215168]; CTNNAL1 (BioGRID) [PMID 36215168]; CTNNB1 (BioGRID) [PMID 36215168]; CTNNBL1 (BioGRID) [PMID 36215168]; CTNND1 (BioGRID) [PMID 36215168]; CTNND2 (BioGRID) [PMID 36215168]; CTPS1 (BioGRID) [PMID 36215168]; CTPS2 (BioGRID) [PMID 36215168]; CTR9 (BioGRID) [PMID 36215168]; CTSA (BioGRID) [PMID 36215168]; CTSB (BioGRID) [PMID 36215168]; CTSC (BioGRID) [PMID 36215168]; CTSD (BioGRID) [PMID 36215168]; CTTN (BioGRID) [PMID 36215168]; CTU2 (BioGRID) [PMID 36215168]; CUL1 (BioGRID) [PMID 36215168]; CUL2 (BioGRID) [PMID 36215168]; CUL3 (BioGRID) [PMID 35563538, 36215168]; CUL4A (BioGRID) [PMID 36215168]; CUL4B (BioGRID) [PMID 36215168]; CUL5 (BioGRID) [PMID 36215168]; CUL7 (BioGRID) [PMID 36215168]; CUTA (BioGRID) [PMID 36215168].
TRIM67 interacts with CUX1 (BioGRID) [PMID 36215168]; CWC22 (BioGRID) [PMID 36215168]; CWC27 (BioGRID) [PMID 36215168]; CWF19L1 (BioGRID) [PMID 36215168]; CXADR (BioGRID) [PMID 36215168]; CXCR4 (BioGRID) [PMID 36215168]; CXCR6 (BioGRID) [PMID 36215168]; CXXC1 (BioGRID) [PMID 36215168]; CXorf38 (BioGRID) [PMID 36215168]; CYB5A (BioGRID) [PMID 36215168]; CYB5B (BioGRID) [PMID 36215168]; CYB5R1 (BioGRID) [PMID 36215168]; CYB5R3 (BioGRID) [PMID 36215168]; CYBC1 (BioGRID) [PMID 36215168]; CYC1 (BioGRID) [PMID 36215168]; CYCS (BioGRID) [PMID 36215168]; CYFIP1 (BioGRID) [PMID 36215168]; CYFIP2 (BioGRID) [PMID 36215168]; CYLD (BioGRID) [PMID 36215168]; CYP20A1 (BioGRID) [PMID 36215168]; CYP27A1 (BioGRID) [PMID 36215168]; CYP4F11 (BioGRID) [PMID 36215168]; CYP51A1 (BioGRID) [PMID 36215168]; CYRIA (BioGRID) [PMID 36215168]; CYRIB (BioGRID) [PMID 36215168].
TRIM67 interacts with CZIB (BioGRID) [PMID 36215168]; D2HGDH (BioGRID) [PMID 36215168]; DAB1 (BioGRID) [PMID 36215168]; DAD1 (BioGRID) [PMID 36215168]; DAG1 (BioGRID) [PMID 36215168]; DAGLB (BioGRID) [PMID 36215168]; DAP3 (BioGRID) [PMID 36215168]; DARS1 (BioGRID) [PMID 36215168]; DARS2 (BioGRID) [PMID 36215168]; DAXX (BioGRID) [PMID 36215168]; DAZAP1 (BioGRID) [PMID 36215168]; DBI (BioGRID) [PMID 36215168]; DBN1 (BioGRID) [PMID 36215168]; DBNL (BioGRID) [PMID 36215168]; DBR1 (BioGRID) [PMID 36215168]; DBT (BioGRID) [PMID 36215168]; DCAF1 (BioGRID) [PMID 36215168]; DCAF11 (BioGRID) [PMID 36215168]; DCAF13 (BioGRID) [PMID 36215168]; DCAF5 (BioGRID) [PMID 36215168]; DCAF7 (BioGRID) [PMID 36215168]; DCAF8 (BioGRID) [PMID 36215168]; DCAKD (BioGRID) [PMID 36215168]; DCBLD2 (BioGRID) [PMID 36215168]; DCC (BioGRID) [PMID 29911180].
TRIM67 interacts with DCD (BioGRID) [PMID 36215168]; DCHS1 (BioGRID) [PMID 36215168]; DCK (BioGRID) [PMID 36215168]; DCLK1 (BioGRID) [PMID 36215168]; DCLK2 (BioGRID) [PMID 36215168]; DCP1A (BioGRID) [PMID 36215168]; DCPS (BioGRID) [PMID 36215168]; DCTD (BioGRID) [PMID 36215168]; DCTN1 (BioGRID) [PMID 36215168]; DCTN2 (BioGRID) [PMID 36215168]; DCTN3 (BioGRID) [PMID 36215168]; DCTN4 (BioGRID) [PMID 36215168]; DCTPP1 (BioGRID) [PMID 36215168]; DCUN1D1 (BioGRID) [PMID 36215168]; DCXR (BioGRID) [PMID 36215168]; DDAH1 (BioGRID) [PMID 36215168]; DDAH2 (BioGRID) [PMID 36215168]; DDB1 (BioGRID) [PMID 36215168]; DDHD2 (BioGRID) [PMID 36215168]; DDI2 (BioGRID) [PMID 36215168]; DDOST (BioGRID) [PMID 36215168]; DDR1 (BioGRID) [PMID 36215168]; DDR2 (BioGRID) [PMID 36215168]; DDRGK1 (BioGRID) [PMID 36215168]; DDT (BioGRID) [PMID 36215168].
TRIM67 interacts with DDTL (BioGRID) [PMID 36215168]; DDX1 (BioGRID) [PMID 36215168]; DDX10 (BioGRID) [PMID 36215168]; DDX17 (BioGRID) [PMID 36215168]; DDX18 (BioGRID) [PMID 36215168]; DDX19A (BioGRID) [PMID 36215168]; DDX19B (BioGRID) [PMID 36215168]; DDX20 (BioGRID) [PMID 36215168]; DDX21 (BioGRID) [PMID 36215168]; DDX23 (BioGRID) [PMID 36215168]; DDX24 (BioGRID) [PMID 36215168]; DDX27 (BioGRID) [PMID 36215168]; DDX28 (BioGRID) [PMID 36215168]; DDX39A (BioGRID) [PMID 36215168]; DDX39B (BioGRID) [PMID 36215168]; DDX3X (BioGRID) [PMID 36215168]; DDX3Y (BioGRID) [PMID 36215168]; DDX41 (BioGRID) [PMID 36215168]; DDX42 (BioGRID) [PMID 36215168]; DDX46 (BioGRID) [PMID 36215168]; DDX47 (BioGRID) [PMID 36215168]; DDX49 (BioGRID) [PMID 36215168]; DDX5 (BioGRID) [PMID 36215168]; DDX50 (BioGRID) [PMID 36215168]; DDX51 (BioGRID) [PMID 36215168].
TRIM67 interacts with DDX52 (BioGRID) [PMID 36215168]; DDX54 (BioGRID) [PMID 36215168]; DDX55 (BioGRID) [PMID 36215168]; DDX56 (BioGRID) [PMID 36215168]; DDX59 (BioGRID) [PMID 36215168]; DDX6 (BioGRID) [PMID 36215168]; DECR1 (BioGRID) [PMID 36215168]; DECR2 (BioGRID) [PMID 36215168]; DEGS1 (BioGRID) [PMID 36215168]; DEK (BioGRID) [PMID 36215168]; DENND10 (BioGRID) [PMID 36215168]; DENND10P1 (BioGRID) [PMID 36215168]; DENND4C (BioGRID) [PMID 36215168]; DENR (BioGRID) [PMID 36215168]; DERA (BioGRID) [PMID 36215168]; DERL1 (BioGRID) [PMID 36215168]; DFFA (BioGRID) [PMID 36215168]; DGLUCY (BioGRID) [PMID 36215168]; DHCR24 (BioGRID) [PMID 36215168]; DHCR7 (BioGRID) [PMID 36215168]; DHODH (BioGRID) [PMID 36215168]; DHPS (BioGRID) [PMID 36215168]; DHRS13 (BioGRID) [PMID 36215168]; DHRS4 (BioGRID) [PMID 36215168]; DHRS7 (BioGRID) [PMID 36215168].
TRIM67 interacts with DHRS7B (BioGRID) [PMID 36215168]; DHTKD1 (BioGRID) [PMID 36215168]; DHX15 (BioGRID) [PMID 36215168]; DHX16 (BioGRID) [PMID 36215168]; DHX29 (BioGRID) [PMID 36215168]; DHX30 (BioGRID) [PMID 36215168]; DHX32 (BioGRID) [PMID 36215168]; DHX35 (BioGRID) [PMID 36215168]; DHX36 (BioGRID) [PMID 36215168]; DHX37 (BioGRID) [PMID 36215168]; DHX38 (BioGRID) [PMID 36215168]; DHX40 (BioGRID) [PMID 36215168]; DHX57 (BioGRID) [PMID 36215168]; DHX8 (BioGRID) [PMID 36215168]; DHX9 (BioGRID) [PMID 36215168]; DIABLO (BioGRID) [PMID 36215168]; DIAPH1 (BioGRID) [PMID 36215168]; DIAPH2 (BioGRID) [PMID 36215168]; DIAPH3 (BioGRID) [PMID 36215168]; DICER1 (BioGRID) [PMID 36215168]; DIDO1 (BioGRID) [PMID 36215168]; DIMT1 (BioGRID) [PMID 36215168]; DIP2A (BioGRID) [PMID 36215168]; DIP2B (BioGRID) [PMID 36215168]; DIP2C (BioGRID) [PMID 36215168].
TRIM67 interacts with DIPK2A (BioGRID) [PMID 36215168]; DIS3 (BioGRID) [PMID 36215168]; DIS3L2 (BioGRID) [PMID 36215168]; DISC1 (IntAct/BioGRID) [PMID 31413325, 36215168]; DKC1 (BioGRID) [PMID 36215168]; DLAT (BioGRID) [PMID 36215168]; DLD (BioGRID) [PMID 36215168]; DLG1 (BioGRID) [PMID 36215168]; DLG5 (BioGRID) [PMID 36215168]; DLGAP4 (BioGRID) [PMID 36215168]; DLGAP5 (BioGRID) [PMID 36215168]; DLST (BioGRID) [PMID 36215168]; DNAAF10 (BioGRID) [PMID 36215168]; DNAAF5 (BioGRID) [PMID 36215168]; DNAJA1 (BioGRID) [PMID 36215168]; DNAJA2 (BioGRID) [PMID 36215168]; DNAJA3 (BioGRID) [PMID 36215168]; DNAJB1 (BioGRID) [PMID 36215168]; DNAJB11 (BioGRID) [PMID 36215168]; DNAJB12 (BioGRID) [PMID 36215168]; DNAJC1 (BioGRID) [PMID 36215168]; DNAJC10 (BioGRID) [PMID 36215168]; DNAJC11 (BioGRID) [PMID 36215168]; DNAJC13 (BioGRID) [PMID 36215168]; DNAJC17 (BioGRID) [PMID 36215168].
TRIM67 interacts with DNAJC2 (BioGRID) [PMID 36215168]; DNAJC3 (BioGRID) [PMID 36215168]; DNAJC5 (BioGRID) [PMID 36215168]; DNAJC7 (BioGRID) [PMID 36215168]; DNAJC8 (BioGRID) [PMID 36215168]; DNAJC9 (BioGRID) [PMID 36215168]; DNASE1L1 (BioGRID) [PMID 36215168]; DNASE2 (BioGRID) [PMID 36215168]; DNM1 (BioGRID) [PMID 36215168]; DNM1L (BioGRID) [PMID 36215168]; DNM2 (BioGRID) [PMID 36215168]; DNM3 (BioGRID) [PMID 36215168]; DNMBP (BioGRID) [PMID 36215168]; DNMT1 (BioGRID) [PMID 36215168]; DNPEP (BioGRID) [PMID 36215168]; DNPH1 (BioGRID) [PMID 36215168]; DNTTIP2 (BioGRID) [PMID 36215168]; DOCK1 (BioGRID) [PMID 36215168]; DOCK10 (BioGRID) [PMID 36215168]; DOCK4 (BioGRID) [PMID 36215168]; DOCK5 (BioGRID) [PMID 36215168]; DOCK6 (BioGRID) [PMID 36215168]; DOCK7 (BioGRID) [PMID 36215168]; DOCK9 (BioGRID) [PMID 36215168]; DOHH (BioGRID) [PMID 36215168].
TRIM67 interacts with DOLPP1 (BioGRID) [PMID 36215168]; DOP1B (BioGRID) [PMID 36215168]; DPH2 (BioGRID) [PMID 36215168]; DPH5 (BioGRID) [PMID 36215168]; DPM1 (BioGRID) [PMID 36215168]; DPP3 (BioGRID) [PMID 36215168]; DPP7 (BioGRID) [PMID 36215168]; DPP9 (BioGRID) [PMID 36215168]; DPY19L1 (BioGRID) [PMID 36215168]; DPY19L3 (BioGRID) [PMID 36215168]; DPYD (BioGRID) [PMID 36215168]; DPYSL2 (BioGRID) [PMID 36215168]; DPYSL3 (BioGRID) [PMID 36215168]; DPYSL4 (BioGRID) [PMID 36215168]; DPYSL5 (BioGRID) [PMID 36215168]; DRAP1 (BioGRID) [PMID 36215168]; DRG1 (BioGRID) [PMID 36215168]; DRG2 (BioGRID) [PMID 36215168]; DSC1 (BioGRID) [PMID 36215168]; DSC3 (BioGRID) [PMID 36215168]; DSCC1 (BioGRID) [PMID 36215168]; DSEL (BioGRID) [PMID 36215168]; DSG1 (BioGRID) [PMID 36215168]; DSP (BioGRID) [PMID 36215168]; DST (BioGRID) [PMID 36215168].
TRIM67 interacts with DSTN (BioGRID) [PMID 36215168]; DTD1 (BioGRID) [PMID 36215168]; DTNA (BioGRID) [PMID 36215168]; DTX3L (BioGRID) [PMID 36215168]; DTYMK (BioGRID) [PMID 36215168]; DUS2 (BioGRID) [PMID 36215168]; DUS3L (BioGRID) [PMID 36215168]; DUSP12 (BioGRID) [PMID 36215168]; DUSP3 (BioGRID) [PMID 36215168]; DUT (BioGRID) [PMID 36215168]; DVL2 (BioGRID) [PMID 36215168]; DYM (BioGRID) [PMID 36215168]; DYNC1H1 (BioGRID) [PMID 36215168]; DYNC1I1 (BioGRID) [PMID 36215168]; DYNC1I2 (BioGRID) [PMID 36215168]; DYNC1LI1 (BioGRID) [PMID 36215168]; DYNC1LI2 (BioGRID) [PMID 36215168]; DYNC2H1 (BioGRID) [PMID 36215168]; DYNLL1 (BioGRID) [PMID 36215168]; DYNLL2 (BioGRID) [PMID 36215168]; DYNLRB1 (BioGRID) [PMID 36215168]; DYNLRB2 (BioGRID) [PMID 36215168]; DYNLT3 (BioGRID) [PMID 36215168]; DYRK1A (BioGRID) [PMID 36215168]; DYSF (BioGRID) [PMID 36215168].
TRIM67 interacts with EARS2 (BioGRID) [PMID 36215168]; EBNA1BP2 (BioGRID) [PMID 36215168]; EBP (BioGRID) [PMID 36215168]; ECD (BioGRID) [PMID 36215168]; ECE1 (BioGRID) [PMID 36215168]; ECH1 (BioGRID) [PMID 36215168]; ECHS1 (BioGRID) [PMID 36215168]; ECI1 (BioGRID) [PMID 36215168]; ECI2 (BioGRID) [PMID 36215168]; ECM1 (BioGRID) [PMID 36215168]; ECPAS (BioGRID) [PMID 36215168]; ECSIT (BioGRID) [PMID 36215168]; ECT2 (BioGRID) [PMID 36215168]; EDC3 (BioGRID) [PMID 36215168]; EDC4 (BioGRID) [PMID 36215168]; EDEM3 (BioGRID) [PMID 36215168]; EDF1 (BioGRID) [PMID 36215168]; EDIL3 (BioGRID) [PMID 36215168]; EEA1 (BioGRID) [PMID 36215168]; EED (BioGRID) [PMID 36215168]; EEF1A1 (BioGRID) [PMID 36215168]; EEF1A2 (BioGRID) [PMID 36215168]; EEF1B2 (BioGRID) [PMID 36215168]; EEF1D (BioGRID) [PMID 36215168]; EEF1E1 (BioGRID) [PMID 36215168].
TRIM67 interacts with EEF1E1-BLOC1S5 (BioGRID) [PMID 36215168]; EEF1G (BioGRID) [PMID 36215168]; EEF2 (BioGRID) [PMID 36215168]; EEF2K (BioGRID) [PMID 36215168]; EEFSEC (BioGRID) [PMID 36215168]; EEPD1 (BioGRID) [PMID 36215168]; EFHD2 (BioGRID) [PMID 36215168]; EFL1 (BioGRID) [PMID 36215168]; EFNB1 (BioGRID) [PMID 36215168]; EFR3B (BioGRID) [PMID 36215168]; EFS (BioGRID) [PMID 36215168]; EFTUD2 (BioGRID) [PMID 36215168]; EGFR (BioGRID) [PMID 36215168]; EHBP1 (BioGRID) [PMID 36215168]; EHD1 (BioGRID) [PMID 36215168]; EHD2 (BioGRID) [PMID 36215168]; EHD4 (BioGRID) [PMID 36215168]; EHMT2 (BioGRID) [PMID 36215168]; EIF1AX (BioGRID) [PMID 36215168]; EIF1AY (BioGRID) [PMID 36215168]; EIF2A (BioGRID) [PMID 36215168]; EIF2AK2 (BioGRID) [PMID 36215168]; EIF2AK4 (BioGRID) [PMID 36215168]; EIF2B1 (BioGRID) [PMID 36215168]; EIF2B2 (BioGRID) [PMID 36215168].
TRIM67 interacts with EIF2B3 (BioGRID) [PMID 36215168]; EIF2B4 (BioGRID) [PMID 36215168]; EIF2B5 (BioGRID) [PMID 36215168]; EIF2D (BioGRID) [PMID 36215168]; EIF2S1 (BioGRID) [PMID 36215168]; EIF2S2 (BioGRID) [PMID 36215168]; EIF2S3 (BioGRID) [PMID 36215168]; EIF3A (BioGRID) [PMID 36215168]; EIF3B (BioGRID) [PMID 36215168]; EIF3C (BioGRID) [PMID 36215168]; EIF3CL (BioGRID) [PMID 36215168]; EIF3D (BioGRID) [PMID 36215168]; EIF3E (BioGRID) [PMID 36215168]; EIF3F (BioGRID) [PMID 36215168]; EIF3G (BioGRID) [PMID 36215168]; EIF3H (BioGRID) [PMID 36215168]; EIF3I (BioGRID) [PMID 36215168]; EIF3J (BioGRID) [PMID 36215168]; EIF3K (BioGRID) [PMID 36215168]; EIF3L (BioGRID) [PMID 36215168]; EIF3M (BioGRID) [PMID 36215168]; EIF4A1 (BioGRID) [PMID 36215168]; EIF4A2 (BioGRID) [PMID 36215168]; EIF4A3 (BioGRID) [PMID 36215168]; EIF4B (BioGRID) [PMID 36215168].
TRIM67 interacts with EIF4E (BioGRID) [PMID 36215168]; EIF4E2 (BioGRID) [PMID 36215168]; EIF4G1 (BioGRID) [PMID 36215168]; EIF4G2 (BioGRID) [PMID 36215168]; EIF4G3 (BioGRID) [PMID 36215168]; EIF4H (BioGRID) [PMID 36215168]; EIF5 (BioGRID) [PMID 36215168]; EIF5A (BioGRID) [PMID 36215168]; EIF5A2 (BioGRID) [PMID 36215168]; EIF5AL1 (BioGRID) [PMID 36215168]; EIF5B (BioGRID) [PMID 36215168]; EIF6 (BioGRID) [PMID 36215168]; EIPR1 (BioGRID) [PMID 36215168]; ELAC2 (BioGRID) [PMID 36215168]; ELAVL1 (BioGRID) [PMID 36215168]; ELAVL2 (BioGRID) [PMID 36215168]; ELAVL4 (BioGRID) [PMID 36215168]; ELMO1 (BioGRID) [PMID 36215168]; ELMO2 (BioGRID) [PMID 36215168]; ELMOD2 (BioGRID) [PMID 36215168]; ELOA (BioGRID) [PMID 36215168]; ELOB (BioGRID) [PMID 36215168]; ELOC (BioGRID) [PMID 36215168]; ELOVL1 (BioGRID) [PMID 36215168]; ELOVL5 (BioGRID) [PMID 36215168].
TRIM67 interacts with ELP1 (BioGRID) [PMID 36215168]; ELP2 (BioGRID) [PMID 36215168]; ELP3 (BioGRID) [PMID 36215168]; EMC1 (BioGRID) [PMID 36215168]; EMC2 (BioGRID) [PMID 36215168]; EMC3 (BioGRID) [PMID 36215168]; EMC7 (BioGRID) [PMID 36215168]; EMD (BioGRID) [PMID 36215168]; EMG1 (BioGRID) [PMID 36215168]; EML1 (BioGRID) [PMID 36215168]; EML2 (BioGRID) [PMID 36215168]; EML3 (BioGRID) [PMID 36215168]; EML4 (BioGRID) [PMID 36215168]; ENAH (BioGRID) [PMID 36215168]; ENDOD1 (BioGRID) [PMID 36215168]; ENDOG (BioGRID) [PMID 36215168]; ENO1 (BioGRID) [PMID 36215168]; ENO2 (BioGRID) [PMID 36215168]; ENO3 (BioGRID) [PMID 36215168]; ENOPH1 (BioGRID) [PMID 36215168]; ENPP4 (BioGRID) [PMID 36215168]; ENTPD6 (BioGRID) [PMID 36215168]; EP400 (BioGRID) [PMID 36215168]; EPB41 (BioGRID) [PMID 36215168]; EPB41L1 (BioGRID) [PMID 36215168].
TRIM67 interacts with EPB41L2 (BioGRID) [PMID 36215168]; EPB41L5 (BioGRID) [PMID 36215168]; EPHA2 (BioGRID) [PMID 36215168]; EPHA3 (BioGRID) [PMID 36215168]; EPHB2 (BioGRID) [PMID 36215168]; EPHB3 (BioGRID) [PMID 36215168]; EPHB4 (BioGRID) [PMID 36215168]; EPHX1 (BioGRID) [PMID 36215168]; EPHX2 (BioGRID) [PMID 36215168]; EPM2AIP1 (BioGRID) [PMID 36215168]; EPN1 (BioGRID) [PMID 36215168]; EPN2 (BioGRID) [PMID 36215168]; EPRS1 (BioGRID) [PMID 36215168]; EPS15 (BioGRID) [PMID 36215168]; EPS15L1 (BioGRID) [PMID 36215168]; EPS8 (BioGRID) [PMID 36215168]; ERAL1 (BioGRID) [PMID 36215168]; ERAP1 (BioGRID) [PMID 36215168]; ERBIN (BioGRID) [PMID 36215168]; ERC1 (BioGRID) [PMID 36215168]; ERCC2 (BioGRID) [PMID 36215168]; ERCC3 (BioGRID) [PMID 36215168]; ERCC4 (BioGRID) [PMID 36215168]; ERCC6L (BioGRID) [PMID 36215168]; ERGIC1 (BioGRID) [PMID 36215168].
TRIM67 interacts with ERGIC2 (BioGRID) [PMID 36215168]; ERGIC3 (BioGRID) [PMID 36215168]; ERH (BioGRID) [PMID 36215168]; ERI1 (BioGRID) [PMID 36215168]; ERI3 (BioGRID) [PMID 36215168]; ERLEC1 (BioGRID) [PMID 36215168]; ERLIN1 (BioGRID) [PMID 36215168]; ERLIN2 (BioGRID) [PMID 36215168]; ERMP1 (BioGRID) [PMID 36215168]; ERO1A (BioGRID) [PMID 36215168]; ERP29 (BioGRID) [PMID 36215168]; ERP44 (BioGRID) [PMID 36215168]; ESD (BioGRID) [PMID 36215168]; ESF1 (BioGRID) [PMID 36215168]; ESYT1 (BioGRID) [PMID 36215168]; ESYT2 (BioGRID) [PMID 36215168]; ETF1 (BioGRID) [PMID 36215168]; ETFA (BioGRID) [PMID 36215168]; ETFB (BioGRID) [PMID 36215168]; ETFDH (BioGRID) [PMID 36215168]; ETHE1 (BioGRID) [PMID 36215168]; EWSR1 (BioGRID) [PMID 36215168]; EXD2 (BioGRID) [PMID 36215168]; EXOC1 (IntAct/BioGRID) [PMID 31413325, 33378226, 36215168]; EXOC2 (BioGRID) [PMID 36215168].
TRIM67 interacts with EXOC3 (BioGRID) [PMID 36215168]; EXOC4 (BioGRID) [PMID 36215168]; EXOC5 (BioGRID) [PMID 36215168]; EXOC6B (BioGRID) [PMID 36215168]; EXOC7 (BioGRID) [PMID 36215168]; EXOC8 (BioGRID) [PMID 36215168]; EXOSC10 (BioGRID) [PMID 36215168]; EXOSC2 (BioGRID) [PMID 36215168]; EXOSC4 (BioGRID) [PMID 36215168]; EXOSC5 (BioGRID) [PMID 36215168]; EXOSC6 (BioGRID) [PMID 36215168]; EXOSC7 (BioGRID) [PMID 36215168]; EXOSC8 (BioGRID) [PMID 36215168]; EXOSC9 (BioGRID) [PMID 36215168]; EXTL3 (BioGRID) [PMID 36215168]; EYA4 (BioGRID) [PMID 36215168]; EZH2 (BioGRID) [PMID 36215168]; EZR (BioGRID) [PMID 36215168]; F3 (BioGRID) [PMID 36215168]; FAAP100 (BioGRID) [PMID 36215168]; FABP3 (BioGRID) [PMID 36215168]; FABP5 (BioGRID) [PMID 36215168]; FABP7 (BioGRID) [PMID 36215168]; FADD (BioGRID) [PMID 36215168]; FADS1 (BioGRID) [PMID 36215168].
TRIM67 interacts with FADS2 (BioGRID) [PMID 36215168]; FADS3 (BioGRID) [PMID 36215168]; FAF1 (BioGRID) [PMID 36215168]; FAF2 (BioGRID) [PMID 36215168]; FAH (BioGRID) [PMID 36215168]; FAHD1 (BioGRID) [PMID 36215168]; FAHD2A (BioGRID) [PMID 36215168]; FAHD2B (BioGRID) [PMID 36215168]; FAM111B (BioGRID) [PMID 36215168]; FAM114A1 (BioGRID) [PMID 36215168]; FAM114A2 (BioGRID) [PMID 36215168]; FAM118B (BioGRID) [PMID 36215168]; FAM120A (BioGRID) [PMID 36215168]; FAM120B (BioGRID) [PMID 36215168]; FAM120C (BioGRID) [PMID 36215168]; FAM162A (BioGRID) [PMID 36215168]; FAM177A1 (BioGRID) [PMID 36215168]; FAM200B (BioGRID) [PMID 36215168]; FAM20B (BioGRID) [PMID 36215168]; FAM234A (BioGRID) [PMID 36215168]; FAM234B (BioGRID) [PMID 36215168]; FAM3C (BioGRID) [PMID 36215168]; FAM50A (BioGRID) [PMID 36215168]; FAM83D (BioGRID) [PMID 36215168]; FAM91A1 (BioGRID) [PMID 36215168].
TRIM67 interacts with FAM98A (BioGRID) [PMID 36215168]; FAM98B (BioGRID) [PMID 36215168]; FANCD2 (BioGRID) [PMID 36215168]; FANCI (BioGRID) [PMID 36215168]; FAR1 (BioGRID) [PMID 36215168]; FARP1 (BioGRID) [PMID 36215168]; FARP2 (BioGRID) [PMID 36215168]; FARS2 (BioGRID) [PMID 36215168]; FARSA (BioGRID) [PMID 36215168]; FARSB (BioGRID) [PMID 36215168]; FASN (BioGRID) [PMID 36215168]; FASTKD1 (BioGRID) [PMID 36215168]; FASTKD2 (BioGRID) [PMID 36215168]; FASTKD5 (BioGRID) [PMID 36215168]; FAU (BioGRID) [PMID 36215168]; FBL (BioGRID) [PMID 36215168]; FBLL1 (BioGRID) [PMID 36215168]; FBN2 (BioGRID) [PMID 36215168]; FBXL18 (BioGRID) [PMID 36215168]; FBXO21 (BioGRID) [PMID 36215168]; FBXO22 (BioGRID) [PMID 36215168]; FBXO30 (BioGRID) [PMID 36215168]; FBXO7 (BioGRID) [PMID 36215168]; FBXW10 (BioGRID) [PMID 36215168]; FBXW10B (BioGRID) [PMID 36215168].
TRIM67 interacts with FCHO2 (BioGRID) [PMID 36215168]; FCSK (BioGRID) [PMID 36215168]; FDFT1 (BioGRID) [PMID 36215168]; FDPS (BioGRID) [PMID 36215168]; FDXR (BioGRID) [PMID 36215168]; FECH (BioGRID) [PMID 36215168]; FEN1 (BioGRID) [PMID 36215168]; FER (BioGRID) [PMID 36215168]; FERMT2 (BioGRID) [PMID 36215168]; FH (BioGRID) [PMID 36215168]; FHL1 (BioGRID) [PMID 36215168]; FIBP (BioGRID) [PMID 36215168]; FIP1L1 (BioGRID) [PMID 36215168]; FIS1 (BioGRID) [PMID 36215168]; FKBP10 (BioGRID) [PMID 36215168]; FKBP11 (BioGRID) [PMID 36215168]; FKBP15 (BioGRID) [PMID 36215168]; FKBP1A (BioGRID) [PMID 36215168]; FKBP2 (BioGRID) [PMID 36215168]; FKBP3 (BioGRID) [PMID 36215168]; FKBP4 (BioGRID) [PMID 36215168]; FKBP5 (BioGRID) [PMID 36215168]; FKBP7 (BioGRID) [PMID 36215168]; FKBP8 (BioGRID) [PMID 36215168]; FKBP9 (BioGRID) [PMID 36215168].
TRIM67 interacts with FLAD1 (BioGRID) [PMID 36215168]; FLG2 (BioGRID) [PMID 36215168]; FLII (BioGRID) [PMID 36215168]; FLNA (BioGRID) [PMID 36215168]; FLNB (BioGRID) [PMID 36215168]; FLOT1 (BioGRID) [PMID 36215168]; FLOT2 (BioGRID) [PMID 36215168]; FMC1 (BioGRID) [PMID 36215168]; FMNL2 (BioGRID) [PMID 36215168]; FMNL3 (BioGRID) [PMID 36215168]; FMR1 (BioGRID) [PMID 36215168]; FN3KRP (BioGRID) [PMID 36215168]; FNBP1 (BioGRID) [PMID 36215168]; FNBP1L (BioGRID) [PMID 36215168]; FNBP4 (BioGRID) [PMID 36215168]; FNDC3A (BioGRID) [PMID 36215168]; FNDC3B (BioGRID) [PMID 36215168]; FNTA (BioGRID) [PMID 36215168]; FNTB (BioGRID) [PMID 36215168]; FOCAD (BioGRID) [PMID 36215168]; FOXK1 (BioGRID) [PMID 33378226, 36215168]; FOXK2 (BioGRID) [PMID 36215168]; FOXP2 (BioGRID) [PMID 36215168]; FOXRED1 (BioGRID) [PMID 36215168]; FOXRED2 (BioGRID) [PMID 36215168].
TRIM67 interacts with FPGS (BioGRID) [PMID 36215168]; FREM2 (BioGRID) [PMID 36215168]; FRMD4A (BioGRID) [PMID 36215168]; FRMD5 (BioGRID) [PMID 36215168]; FRYL (BioGRID) [PMID 36215168]; FSCN1 (BioGRID) [PMID 36215168]; FSD1 (BioGRID) [PMID 36215168]; FTH1 (BioGRID) [PMID 36215168]; FTL (BioGRID) [PMID 36215168]; FTO (BioGRID) [PMID 36215168]; FTSJ3 (BioGRID) [PMID 36215168]; FUBP1 (BioGRID) [PMID 36215168]; FUBP3 (BioGRID) [PMID 36215168]; FUCA1 (BioGRID) [PMID 36215168]; FUS (BioGRID) [PMID 36215168]; FUT8 (BioGRID) [PMID 36215168]; FXR1 (BioGRID) [PMID 36215168]; FXR2 (BioGRID) [PMID 36215168]; FYCO1 (BioGRID) [PMID 36215168]; FZD7 (BioGRID) [PMID 36215168]; G3BP1 (BioGRID) [PMID 36215168]; G3BP2 (BioGRID) [PMID 36215168]; G6PC3 (BioGRID) [PMID 36215168]; G6PD (BioGRID) [PMID 36215168]; GAA (BioGRID) [PMID 36215168].
TRIM67 interacts with GABARAPL2 (BioGRID) [PMID 36215168]; GABPA (BioGRID) [PMID 36215168]; GAK (BioGRID) [PMID 36215168]; GALE (BioGRID) [PMID 36215168]; GALK1 (BioGRID) [PMID 36215168]; GALK2 (BioGRID) [PMID 36215168]; GALM (BioGRID) [PMID 36215168]; GALNT1 (BioGRID) [PMID 36215168]; GALNT10 (BioGRID) [PMID 36215168]; GALNT16 (BioGRID) [PMID 36215168]; GALNT2 (BioGRID) [PMID 36215168]; GALNT4 (BioGRID) [PMID 36215168]; GALNT7 (BioGRID) [PMID 36215168]; GAMT (BioGRID) [PMID 36215168]; GANAB (BioGRID) [PMID 36215168]; GAP43 (BioGRID) [PMID 36215168]; GAPDH (BioGRID) [PMID 36215168]; GAPVD1 (BioGRID) [PMID 36215168]; GARS1 (BioGRID) [PMID 36215168]; GART (BioGRID) [PMID 36215168]; GAS2L1 (BioGRID) [PMID 36215168]; GAS6 (BioGRID) [PMID 36215168]; GATAD2A (BioGRID) [PMID 36215168]; GATAD2B (BioGRID) [PMID 36215168]; GATB (BioGRID) [PMID 36215168].
TRIM67 interacts with GATD3 (BioGRID) [PMID 36215168]; GATM (BioGRID) [PMID 36215168]; GBA1 (BioGRID) [PMID 36215168]; GBA2 (BioGRID) [PMID 36215168]; GBE1 (BioGRID) [PMID 36215168]; GBF1 (BioGRID) [PMID 36215168]; GBP1 (BioGRID) [PMID 36215168]; GBP2 (BioGRID) [PMID 36215168]; GCAT (BioGRID) [PMID 36215168]; GCC1 (BioGRID) [PMID 36215168]; GCC2 (BioGRID) [PMID 36215168]; GCDH (BioGRID) [PMID 36215168]; GCFC2 (BioGRID) [PMID 36215168]; GCLC (BioGRID) [PMID 36215168]; GCLM (BioGRID) [PMID 36215168]; GCN1 (BioGRID) [PMID 36215168]; GDAP1 (BioGRID) [PMID 36215168]; GDI1 (BioGRID) [PMID 36215168]; GDI2 (BioGRID) [PMID 36215168]; GEMIN4 (BioGRID) [PMID 36215168]; GEMIN5 (BioGRID) [PMID 36215168]; GET3 (BioGRID) [PMID 36215168]; GET4 (BioGRID) [PMID 36215168]; GFAP (BioGRID) [PMID 36215168]; GFM1 (BioGRID) [PMID 36215168].
TRIM67 interacts with GFM2 (BioGRID) [PMID 36215168]; GFPT1 (BioGRID) [PMID 36215168]; GFPT2 (BioGRID) [PMID 36215168]; GGA1 (BioGRID) [PMID 36215168]; GGA3 (BioGRID) [PMID 36215168]; GGCT (BioGRID) [PMID 36215168]; GGCX (BioGRID) [PMID 36215168]; GGH (BioGRID) [PMID 36215168]; GGPS1 (BioGRID) [PMID 36215168]; GGT7 (BioGRID) [PMID 36215168]; GHDC (BioGRID) [PMID 36215168]; GHITM (BioGRID) [PMID 36215168]; GID8 (BioGRID) [PMID 36215168]; GIGYF2 (BioGRID) [PMID 36215168]; GINS3 (BioGRID) [PMID 36215168]; GINS4 (BioGRID) [PMID 36215168]; GIPC1 (BioGRID) [PMID 36215168]; GIT1 (BioGRID) [PMID 36215168]; GIT2 (BioGRID) [PMID 36215168]; GLB1 (BioGRID) [PMID 36215168]; GLCE (BioGRID) [PMID 36215168]; GLDC (BioGRID) [PMID 36215168]; GLG1 (BioGRID) [PMID 36215168]; GLIPR2 (BioGRID) [PMID 36215168]; GLMN (BioGRID) [PMID 36215168].
TRIM67 interacts with GLO1 (BioGRID) [PMID 36215168]; GLOD4 (BioGRID) [PMID 36215168]; GLRX3 (BioGRID) [PMID 36215168]; GLS (BioGRID) [PMID 36215168]; GLTP (BioGRID) [PMID 36215168]; GLUD1 (BioGRID) [PMID 36215168]; GLUD2 (BioGRID) [PMID 36215168]; GLUL (BioGRID) [PMID 36215168]; GLYR1 (BioGRID) [PMID 36215168]; GMDS (BioGRID) [PMID 36215168]; GMFB (BioGRID) [PMID 36215168]; GMIP (BioGRID) [PMID 36215168]; GMPPA (BioGRID) [PMID 36215168]; GMPPB (BioGRID) [PMID 36215168]; GMPR (BioGRID) [PMID 36215168]; GMPR2 (BioGRID) [PMID 36215168]; GMPS (BioGRID) [PMID 36215168]; GNA11 (BioGRID) [PMID 36215168]; GNA13 (BioGRID) [PMID 36215168]; GNA14 (BioGRID) [PMID 36215168]; GNAI2 (BioGRID) [PMID 36215168]; GNAI3 (BioGRID) [PMID 36215168]; GNAQ (BioGRID) [PMID 36215168]; GNAS (BioGRID) [PMID 36215168]; GNB1 (BioGRID) [PMID 36215168].
TRIM67 interacts with GNB2 (BioGRID) [PMID 33378226, 36215168]; GNB4 (BioGRID) [PMID 36215168]; GNB5 (BioGRID) [PMID 36215168]; GNE (BioGRID) [PMID 36215168]; GNL1 (BioGRID) [PMID 36215168]; GNL2 (BioGRID) [PMID 36215168]; GNL3 (BioGRID) [PMID 36215168]; GNL3L (BioGRID) [PMID 36215168]; GNPAT (BioGRID) [PMID 36215168]; GNPDA1 (BioGRID) [PMID 36215168]; GNPDA2 (BioGRID) [PMID 36215168]; GNPNAT1 (BioGRID) [PMID 36215168]; GNS (BioGRID) [PMID 36215168]; GOLGA1 (BioGRID) [PMID 36215168]; GOLGA2 (BioGRID) [PMID 36215168]; GOLGA3 (BioGRID) [PMID 36215168]; GOLGA4 (BioGRID) [PMID 36215168]; GOLGA5 (BioGRID) [PMID 36215168]; GOLGB1 (BioGRID) [PMID 36215168]; GOLIM4 (BioGRID) [PMID 36215168]; GOLM1 (BioGRID) [PMID 36215168]; GOLPH3 (BioGRID) [PMID 36215168]; GOLT1B (BioGRID) [PMID 36215168]; GOPC (BioGRID) [PMID 36215168]; GORASP2 (BioGRID) [PMID 36215168].
TRIM67 interacts with GOSR1 (BioGRID) [PMID 36215168]; GOSR2 (BioGRID) [PMID 36215168]; GOT1 (BioGRID) [PMID 36215168]; GOT2 (BioGRID) [PMID 36215168]; GPAA1 (BioGRID) [PMID 36215168]; GPAT3 (BioGRID) [PMID 36215168]; GPAT4 (BioGRID) [PMID 36215168]; GPATCH4 (BioGRID) [PMID 36215168]; GPC1 (BioGRID) [PMID 36215168]; GPC6 (BioGRID) [PMID 36215168]; GPD1 (BioGRID) [PMID 36215168]; GPD1L (BioGRID) [PMID 36215168]; GPD2 (BioGRID) [PMID 36215168]; GPHN (BioGRID) [PMID 36215168]; GPI (BioGRID) [PMID 36215168]; GPKOW (BioGRID) [PMID 36215168]; GPM6A (BioGRID) [PMID 36215168]; GPN1 (BioGRID) [PMID 36215168]; GPR107 (BioGRID) [PMID 36215168]; GPR89A (BioGRID) [PMID 36215168]; GPR89B (BioGRID) [PMID 36215168]; GPS1 (BioGRID) [PMID 36215168]; GPSM1 (BioGRID) [PMID 36215168]; GPT2 (BioGRID) [PMID 36215168]; GPX1 (BioGRID) [PMID 36215168].
TRIM67 interacts with GPX4 (BioGRID) [PMID 36215168]; GPX7 (BioGRID) [PMID 36215168]; GRAMD1A (BioGRID) [PMID 36215168]; GRB10 (BioGRID) [PMID 36215168]; GRB2 (BioGRID) [PMID 36215168]; GRHPR (BioGRID) [PMID 36215168]; GRIP1 (BioGRID) [PMID 33378226]; GRIPAP1 (BioGRID) [PMID 36215168]; GRK2 (BioGRID) [PMID 36215168]; GRN (BioGRID) [PMID 36215168]; GRPEL1 (BioGRID) [PMID 36215168]; GRSF1 (BioGRID) [PMID 36215168]; GRWD1 (BioGRID) [PMID 36215168]; GSDMD (BioGRID) [PMID 36215168]; GSDME (BioGRID) [PMID 36215168]; GSK3A (BioGRID) [PMID 36215168]; GSK3B (BioGRID) [PMID 36215168]; GSN (BioGRID) [PMID 36215168]; GSPT1 (BioGRID) [PMID 36215168]; GSPT2 (BioGRID) [PMID 36215168]; GSR (BioGRID) [PMID 36215168]; GSS (BioGRID) [PMID 36215168]; GSTCD (BioGRID) [PMID 36215168]; GSTK1 (BioGRID) [PMID 36215168]; GSTM2 (BioGRID) [PMID 36215168].